ZBTB18 (zinc finger and BTB domain containing 18)
Homo sapiens, TFLink, small- and large-scale evidence

Targets (742):
ABCE1, ABI2, ABT1, ACBD4, ACTN3, ACVR1, ADAMTS2, ADAMTS6, ADGRB2, ADNP, ADRA1A, AFF4, AGBL5, AGPAT3, AHCY, AHNAK, AIDA, AKAP1, AKAP10, AKT1, ALDH1A2, ALOX5, AMDHD1, ANAPC10, ANKRD13A,
ANKRD18B, ANKRD49, ANKS1B, ANLN, ANO8, ANXA2R, AP1G1, AP2S1, AP4B1, APAF1, APBA3, APBB2, APC, APTX, ARF6, ARHGAP12, ARHGAP4, ARHGAP45, ARHGEF10, ARID4B, ARMC8, ARSK, ASGR1, ASPHD1, ATAD3A,
ATF3, ATG13, ATG5, ATP10D, ATP2A3, ATP5MF, ATP5MF-PTCD1, ATP6V0A2, ATP8B2, ATXN2, AUTS2, AXL, BACH1, BBIP1, BBS12, BBS4, BCL2L13, BDKRB2, BET1, BICRAL, BIRC6, BLOC1S3, BRCA1, BRMS1, BROX,
BRPF1, C11orf65, C14orf93, C19orf38, C1orf116, C1QTNF1, C5AR1, C6orf52, C8G, CA11, CACNA1C, CACNA1G, CAND2, CARHSP1, CBLN3, CBX5, CBX7, CCDC159, CCDC33, CCDC34, CCDC38, CCDC77, CCDC87, CCDC88A, CCNL1,
CCS, CCSAP, CCT4, CCT8, CD9, CDADC1, CDCA5, CDIPT, CDK5R2, CDKN1A, CDKN2A, CENATAC, CENPT, CEP170B, CERT1, CFAP298, CFAP298-TCP10L, CFAP96, CHAC1, CHCT1, CHEK2, CHMP4B, CHMP4C, CHST11, CIC,
CIROP, CMSS1, CNIH3, CNOT10, COL16A1, COL7A1, COMMD1, COPS4, COQ8B, COX16, COXFA4, CPNE8, CRABP2, CREBL2, CRKL, CRTC2, CRYBG1, CTTNBP2, CWC25, CWC27, CYGB, DALRD3, DAXX, DCLRE1B, DCUN1D3,
DDHD1, DDIT4, DDX11, DDX51, DDX54, DEDD, DEF8, DENND1B, DENND4B, DHRS3, DHX30, DLC1, DLL3, DMKN, DNAI3, DNAJB2, DNAJC17, DNAJC25, DNAJC25-GNG10, DNM3, DNMT1, DRG2, DTD1, DUSP14, DXO,
DYNLRB1, EDEM1, EFCAB7, EGLN2, EIF3H, EMC4, EMC7, ENPP3, EPB41L3, EPHB4, EPOR, ERCC1, ERCC5, ERI2, F3, F8, FABP3, FBXL15, FBXW5, FBXW7, FBXW9, FCHO2, FDXR, FGF12, FGFR1,
FIGN, FKBP1A, FOXN2, FOXP2, FRMD4B, FTH1, FTO, FUNDC2, GAD1, GALT, GAMT, GAN, GARS1, GBA1, GCC2, GCHFR, GCNT1, GCNT2, GDAP2, GFRA3, GGNBP2, GGPS1, GINS3, GLA, GLB1L,
GLI3, GLRX3, GLT8D2, GNL1, GORASP1, GPAM, GPBP1, GPBP1L1, GPI, GPR12, GPR180, GPRC5A, GREM2, GSTZ1, GTF3C2, GTPBP3, HARBI1, HCFC2, HDAC6, HDGF, HERC5, HIGD2B, HJV, HMG20A, HMGN3,
HNRNPD, HNRNPH2, HNRNPH3, HNRNPL, HNRNPLL, HOOK2, HOXD11, HOXD8, HP1BP3, HS3ST3B1, HSBP1, HSCB, HSD11B1L, HSF2BP, IDH1, IFFO2, IFT56, IFT70B, IKBIP, INKA1, INTS6, IQGAP2, ITGA5, ITGB3BP, JAKMIP2,
KCNA5, KCNMA1, KCNS3, KDM4B, KDM5A, KDM8, KEAP1, KICS2, KLF13, KLHDC4, KLHL12, KPNA6, KRABD2, KXD1, L3MBTL1, LASP1, LBX1, LDAH, LDHB, LETM1, LHX6, LIG1, LMAN2, LMNTD1, LNX2,
LOXL1, LRPPRC, LRR1, LRRC1, LRRC40, LSM3, LSM5, LTBP4, LY6K, LYRM1, MAFA, MAN2A2, MAP2K4, MAP3K11, MAP3K8, MAP7D1, MAPK14, MAPK8, MAPKAPK5, MARF1, MATCAP2, MBIP, MCC, MCCC2, MCTP1,
MDM2, MED23, MED27, MED9, MEGF10, MET, METTL15, MEX3B, MGAT4A, MGAT4B, MIA3, MICALL1, MICOS13, MLST8, MMADHC, MMP25, MORF4L1, MPG, MPP1, MPST, MRPL20, MRPL34, MRPL38, MRPL4, MRPL54,
MRPS15, MRRF, MT-CYB, MT-ND4, MT-ND6, MTUS1, MXD3, MYH9, MYO1C, MYOM1, NAGLU, NAPRT, NAT10, NBL1, NBPF12, NCAM1, NCKAP5L, NCOR2, NDE1, NDST1, NDUFAF3, NDUFAF6, NDUFB7, NDUFV3, NEK2,
NEO1, NEURL1, NEUROG3, NFATC4, NFE2L2, NFX1, NIBAN3, NID2, NKAIN2, NOC4L, NOL10, NOLC1, NOTCH1, NPLOC4, NR2C1, NRM, NSG2, NSMCE2, NTN3, NTRK2, NUBPL, NUCKS1, NUP133, NUP153, NUP214,
NXPH3, OGDH, OGG1, ORC3, ORC6, ORMDL3, OST4, PARL, PARN, PARP8, PAXBP1, PCNP, PCNX3, PCNX4, PCOLCE, PCSK6, PCYOX1, PDCD10, PDE10A, PDE5A, PEAK1, PEDS1, PEDS1-UBE2V1, PELP1, PGBD4,
PGD, PHAX, PHB1, PHF21A, PHKA2, PIAS1, PIAS3, PIGL, PIKFYVE, PIP4P1, PIP4P2, PISD, PITX3, PKN2, PLA2G15, PLAUR, PLD1, PLEKHG2, PLEKHH1, PLSCR1, POLK, POLR1D, POLR2K, POLR3G, POMT2,
POP4, PPCS, PPM1J, PPM1K, PPOX, PPP1R37, PPP2R5C, PRDM10, PRDM2, PRDM4, PRIM2, PRKAA1, PRKCB, PRMT9, PRPSAP2, PRR3, PRTG, PSD, PSD3, PSD4, PSMB1, PSMC3, PSMD3, PSMG1, PSMG4,
PTBP1, PTCD1, PTPN1, PTPN6, PTPRD, PTPRF, PXDN, RAB1B, RAB34, RAB4B, RABAC1, RABGAP1L, RAD18, RAD54L, RANBP1, RANBP2, RANBP9, RARS2, RBL1, RBM18, RBM34, RCAN1, RCC2, RCOR2, RECQL5,
REXO2, REXO5, RFC1, RGS9, RHBDF1, RIPK1, RND3, RNF43, RNH1, RPA3, RPGRIP1L, RPL27, RPL36, RPL36AL, RPRD1B, RPS15A, RPS19, RPS29, RPUSD2, RRBP1, RRP1B, RSRP1, RUNDC3A, RUNX2, S100A2,
S100PBP, S1PR2, SARAF, SAT2, SCP2, SDE2, SEC22B, SEC31A, SEC63, SEMA6A, SEPTIN9, SERPINI1, SERTAD2, SERTAD3, SETD1A, SEZ6L2, SGK3, SHBG, SHOC2, SIRT6, SIX5, SKA1, SKIC3, SLC25A30, SLC25A51,
SLC27A3, SLC35D1, SLC38A1, SLC39A8, SLC43A2, SLC60A1, SLCO3A1, SLF2, SMAP1, SMARCE1, SNAI2, SNF8, SNRNP35, SNW1, SNX18, SON, SP7, SPCS1, SPG11, SPOCK2, SPRED2, SPRY4, SPRYD4, SREBF2, SREK1IP1,
SRRT, SRSF11, SSBP2, ST7, ST8SIA1, STAT1, STEAP1, STK16, STKLD1, STON2, STOX2, STRA6, STX11, STXBP6, SUCO, SULF2, SUSD4, SV2A, SVOP, SYCE2, TACR1, TAF11, TAF5L, TAMALIN, TARS2,
TATDN2, TBC1D16, TBCC, TBCE, TBL3, TBP, TCF12, TFAP4, TGFB1, TGFB3, TGFBR2, TGIF1, TIMM50, TLE6, TLK2, TMBIM4, TMCC3, TMED1, TMEM123, TMEM134, TMEM14C, TMEM200C, TMEM250, TMEM259, TMEM45A,
TMEM69, TMEM91, TMTC1, TNC, TNFRSF19, TOMM40, TOMM6, TP53I13, TPK1, TPM4, TRAFD1, TRAPPC3, TRAPPC6A, TRIM47, TRIM52, TRIM56, TRIM62, TRMT2A, TRMT61B, TRPC1, TRPV2, TSC22D1, TSC22D4, TSKU, TSPAN13,
TSPAN9, TST, TTC21A, TTC39A, TTC39B, TTI1, TTLL7, TUBG1, TUBG2, TXNL1, TYSND1, U2SURP, UBA1, UBA52, UBE2G1, UCP2, UFSP2, UGP2, UNC13D, UQCC6, URB2, USF2, USP32, USP48, UTP23,
VAT1, VEZF1, VGLL3, VGLL4, VPS28, VWA3B, VWC2L, VXN, WASHC5, WBP11, WDR13, WDR20, WDR3, WDR4, WDR7, WDR70, WHR1, WIZ, WRNIP1, XKR4, YARS1, YTHDF2, ZBTB1, ZBTB12, ZBTB18,
ZBTB25, ZBTB35, ZC3H12C, ZC3H18, ZDHHC13, ZDHHC22, ZDHHC24, ZDHHC9, ZFAND1, ZFPL1, ZFYVE19, ZMIZ2, ZMYND12, ZMYND8, ZNF133, ZNF146, ZNF2, ZNF224, ZNF226, ZNF23, ZNF233, ZNF26, ZNF280D, ZNF287, ZNF326,
ZNF331, ZNF33B, ZNF37A, ZNF383, ZNF451, ZNF514, ZNF565, ZNF568, ZNF585B, ZNF589, ZNF653, ZNF654, ZNF79, ZNF829, ZSCAN31, ZSWIM9, ZZZ3
